# NEURODEVELOPMENTAL DISORDER WITH SEIZURES AND BRAIN ATROPHY

Organism: Homo sapiens
Source: Rat Genome Database disease ontology annotations
Evidence codes: IAGP association of genotype and phenotype

An autosomal recessive disorder with highly variable manifestations and severity of these core features. The most severely affected individuals develop symptoms in utero, which may lead to spontaneous abortion or planned termination.

Genes annotated directly (1):
- EXOC7 (exocyst complex component 7): IAGP from ClinVar; IAGP from OMIM; IAGP from ClinVar PMID:25741868

Identifier: DOID:9009012
Synonyms: EXOC7-related condition; NEDSEBA
Parent terms: is a epilepsy; is a Neurodevelopmental Disorders; is a Atrophy
